Disease: retinitis pigmentosa 99
Species: Homo sapiens
Database: Alliance of Genome Resources disease annotations
Description: A retinitis pigmentosa that has material basis in mutation in the RLBP1 gene on chromosome 15q26.1.
Identifier: DOID:0061127
Synonyms: RP99
Parent terms: is a retinitis pigmentosa
Evidence codes: IAGP association of genotype and phenotype

Associated genes (1):
- IDH3G (isocitrate dehydrogenase (NAD(+)) 3 non-catalytic subunit gamma): implicated, IAGP
